OCIAML5
Homo sapiens, Harmonizome dataset Achilles Cell Line Gene Essentiality Profiles

Human acute myeloid leukemia cell line; established from the peripheral blood of a 77-year-old man with acute myeloid leukemia. (BRENDA Tissue and Enzyme Source Ontology, BTO_0004621)

Set type: cell line
Association: gene-cell line associations by sensitivity of cell line to gene knockdown
Measurement: relative cell proliferation

Increased fitness (341):
PPP1R1A, ABHD2, PGF, H4C9, FAM120A, GZMM, IRF9, ARIH1, ELMO3, HLA-E, CHST1, IGFBP4, GDF2, PCSK6, TAF1B, INPP5A, SSX2B, GALE, ZNF555, CYP4A22, CES5A, SSX2, CBL, TRIM26, DLX1,
SSX6P, MAP3K14, NPTX2, UBE2G1, AKR7A2P1, IGFBP5, TUSC3, BBS4, SLC34A1, GABRQ, LOC256374, GPR35, GPX6, ZNF8, GRK4, SSX3, PRICKLE4, FH, HELLS, B3GNT5, EYS, JAK3, APOBEC3G, FBXW4P1, BEGAIN,
AKR7A2, GPAT4, GLP1R, ALDH1A1, DUX3, BRAF, AKR7A3, FBP2, BCL2L2, BTF3, TRIP12, LIG4, SSX1, LHX8, BTF3L4, FUT6, CCDC71, IL1RAPL2, CSF1, ADAMTS16, AKR7L, SPARC, LBR, KRT75, H2AB2,
FNDC3B, C4BPB, FOXB1, CTSG, NECTIN2, SLC25A13, NF1, H3C11, CFLAR, OC90, GTSE1, DUXA, IGFBP1, SLC35B4, RETSAT, MST1R, SNAPIN, HLA-C, GLIS1, PLD2, LYPLA1, GPR32, PMF1, PCGF6, COG3,
NHERF2, NOTCH3, CAPN11, GRM5, ZNF454, TAMALIN, UTRN, MCM3, GNPAT, SUCLG2, UBA2, POU2F2, RPGR, CRYBB1, CRX, PTPRC, ACTR3, SFN, POU1F1, SP8, SLC39A5, KLRA1P, CRKL, OR10J1, GRAP2,
PHF3, IMMP2L, PIAS4, HPCAL1, CHERP, IL18, NONO, DDX24, IL17RB, ZNF77, AKR1A1, GPSM1, SSX8P, YAP1, LPCAT2, SSBP2, THNSL1, CASP7, SLC29A3, SRP9, PKMYT1, ZNF197, PDF, ASRGL1, OCRL,
MIB2, ACLY, ARHGEF19, SIRT5, SLC5A11, GRINA, ALG12, IMMP1L, PAN3, TANK, ZNF655, CST2, GYS1, CLDN8, EGR3, PDPK1, OR2H1, MFSD11, HOXB8, PNPLA6, OSR2, PRKCI, FARS2, ATF2, INSM1,
H4C13, GRK2, OR2S2, ZNF791, TMEM130, TM9SF3, RHOA, BMP5, CLASP1, UBE2J2, THAP12, MAP3K4, CDC25B, RBP4, TMF1, BCL2L1, AAK1, TRIM33, HOXC11, GBX1, PTPRF, ZNF146, VHL, ALDH1A3, FBXO5,
SLCO1B7, CDAN1, PRSS30P, SLC4A8, PRDM12, TCF4, HNRNPH1, PAPOLA, SLC39A4, ZNF333, GGPS1, TMPRSS13, RPS6KA3, FOXH1, TRPC4, SPINK6, H3-4, ABCC5, ZFP62, RBM10, WTAP, ZFYVE9, SLC25A22, TFAP2E, KDR,
TNPO1, FXYD1, ATP2B1, MMD2, SNRPA1, UROD, CAP2, ZNF563, THPO, CNNM1, IDS, ADH1B, ARHGEF25, BCL2L2-PABPN1, EPHA7, ZC3HAV1, CNGB1, TAS2R31, NDUFC2-KCTD14, PSMB5, IL2RA, CENPA, EMP2, ZNF696, SDK1,
MXRA5, EMX1, KATNB1, RNF181, RAX2, PTGDS, CDKN1A, ERCC6L, CCNI, SLC26A3, RGS9, ZFYVE16, SULT1C4, RAPH1, ATF4, KRAS, SAMD4B, ABCA6, LOXL4, AMD1, PCDHGB3, CBX7, ADIPOR1, PTDSS1, UBL7,
FBXO27, AKT1, ARPC4-TTLL3, UBA52, H1-7, UBQLNL, CYB5R3, MCTP2, ATRX, NAPA, ABCB1, ZNF211, CYP2R1, SEC62, PNPLA5, ALDH2, YES1, MTFMT, NEK1, CTNNB1, ATN1, DNM1L, SLC7A5, CUL1, DNAJC8,
OTX2, PEBP1, BST1, SKAP1, GLE1, PDE6A, PGP, TRHR, LILRB1, GTPBP1, HECTD2, ZFP36L1, TLR5, RBBP7, G2E3, ATM, RASA1, P3H1, EVX1, SIRPA, IGFBP6, EIF4B, CERS5, MTHFR, ATP5MC3,
SLC7A10, LMBR1, RBM5, ZNF217, FCER1A, PPT1, SOX6, IFT27, PPP1R16A, DSTYK, EIF2AK1, CHD2, WFDC12, POFUT1, HDAC1, EGLN1

Decreased fitness (327):
CNTFR, H2BW2, NRTN, ZNF595, PEDS1, ABR, CYLD, IRF8, CHRNA4, LGI1, ARHGEF1, PCDH17, C8A, GDPD5, LPAR3, IFNA4, IFT57, RAPGEF4, SLC10A5, PLSCR3, OGFOD1, SOS1, FGD4, PIN1, DSG4,
SHPRH, CBS, SDR16C5, AP3M2, EED, DNASE2B, MTMR12, ZNF79, UBE2F-SCLY, RNF19B, PPIL1, DBNL, RAF1, RUFY1, MAPT, TRIP6, TFCP2L1, RBMS1, AJAP1, GNAI2, PDIK1L, PTPN11, LAPTM4A, MFHAS1, ADAMTS1,
ZNF25, SPTLC1, UNC5C, FBH1, FOXL2, JOSD1, CPNE3, TRAIP, USO1, HIPK1, PTGFR, VHLL, RASGEF1C, PRDM1, WFDC11, APBB1, TARDBP, STS, SPTAN1, HAND2, CNTRL, BIRC8, RAP1GDS1, NPRL2, GYS2,
HLA-DQA1, ST7, HNF1A, SYT10, CHRNA1, DMAP1, DCP1B, TMEM234, TAS1R2, TMEM33, LOC286297, COPS8, GLS, HLX, RNF24, OSR1, IFIT3, DCT, PCDHA2, HES4, ANXA4, QSOX1, PPM1M, NUAK1, LRCH4,
TGIF2, ENTPD3, LOC100506859, UCP3, RHOG, TRIM13, B3GAT2, ATP6V0E2, ZEB2, ERG, PKN3, SPRED2, SPOCK1, KPNA3, BRWD1, GPR19, LEPROT, SENP5, BAG4, RCOR3, CDC42, PC, UGT1A1, ASAH2, ADCYAP1R1,
OPN5, PIGR, RNF212, PLPPR2, FAM131B, PDE6G, RASL10B, CES1, PRDM10, CYP1A2, ZNF16, TWNK, MIF, RWDD2A, GH1, PDE7B, ITPR3, ADCY2, RARRES1, TCF3, PCDH11Y, PPP1R3F, GTF2I, PARP16, GFOD1,
PRDX3, EBAG9, RGS4, PPP1CA, FMNL1, AP3B1, LPAR4, IRF2BP2, FECH, ST8SIA1, DGCR2, MXD4, MPG, STARD8, RAB3A, IFNA8, KCNJ2, HERC1, USP1, HOXC8, DCX, RSAD1, LILRP2, PLA2G2E, RBKS,
TXNDC15, SLC5A3, SERPINB8, ECI2, MAPKBP1, KCNH8, EPCAM, UBE3A, EXOSC4, SPI1, QDPR, HSDL2, ZNF599, GRIA2, FABP1, EHBP1, CHN2, POP7, MUC7, FRMPD2, UGT1A3, SRPRA, DYNLL1, DIO2, PDCL,
IFNA10, NLRP3, MDC1, OSGEP, ODC1, CD72, ADCY3, HOXA13, PLXNB2, POC1A, MDM4, CLCA2, VPS11, MYOC, MRGPRD, SPPL2A, IL22, ATR, PCDHA4, MYL4, DRG2, IFNA7, SRI, ATXN7, UGT1A4,
MED1, MMP15, IQGAP2, ACOT12, CYP4F22, ADIPOR2, PRSS48, TMED7, KIR3DX1, OR1G1, WWTR1, ZHX2, METRN, OPN4, ERCC6, IL26, MAB21L2, MKRN1, ATP6V1D, VAMP7, SYT13, NLK, MEX3C, MUCL3, WDR90,
SLC35E2B, TNFSF11, PDE12, OTUD7B, KLK4, SIAE, SLC28A2, HADHB, IL21, MMP28, ACSL3, ZNF521, ERI1, KLRC2, SPATA8, KCTD3, SLC25A15, AASDHPPT, AP1S2, AQP3, ZBTB24, PARP8, DSG1, CXCL10, DEPP1,
FLCN, CDA, TAF11, PAPOLG, CDK13, GPM6B, TRIM31, ARG1, DDAH1, SHC1, CELA1, INPP5F, LHB, HSPA2, OR1B1, CYP17A1, GFPT2, SON, SYT15, HIBCH, PPP4R1, ITGAL, TIPRL, SPINK1, MEX3B,
GOLGA4, PAWR, EIF6, H2AC17, VSX2, CKLF-CMTM1, EFCAB11, CCND2, NUDT7, ANGPT2, RFC2, SOX5, NDUFB3, MOCS2, EIF2S2, EPB41, UGT1A7, SLC36A1, FXYD2, RNH1, FBXL5, ITGA9, PPP2CA, SELE, CWC22,
OR51T1, NUP153
